Organism: Rattus norvegicus
Source: Rat Genome Database disease ontology annotations
Evidence codes: ISO sequence orthology

Genes annotated directly (4):
- Tnfsf8 (TNF superfamily member 8): ISO from CTD PMID:12235215
- Klrk1 (killer cell lectin like receptor K1): susceptibility, ISO PMID:18266471
- Mapk8 (mitogen-activated protein kinase 8): exacerbates, ISO PMID:24673683
- Tnfrsf8 (TNF receptor superfamily member 8): ISO from CTD PMID:12235215

Disease: Infectious Ectromelia
A viral infection of mice, causing edema and necrosis followed by limb loss.
Identifier: DOID:9002137
Synonyms: Mouse Pox; Mousepox
Parent terms: is a milker's nodule; is a Rodent Diseases
